# PMC3316541-pone.0032470.s010.docx-1-B List Of Up-Regulated Genes 155 In Leydig Cells Of GRTH KO Compared To Wild Type Adult Mice 1

Organism: Homo sapiens
Source: Enrichr library Rummagene signatures
Set type: gene sets mined from supplementary tables of open-access papers
Resource: https://rummagene.com/

Labelled up (140):
VGLL3, DAPK1, CERS4, CYP21A1P, ITGB1, REN, TTC7B, PCDHB3, SORL1, PAM, HSD17B3, APOC1, CYP2C18, G0S2, COL11A1, CTSC, SEC23IP, CYP21A2, IL17RB, MEOX1, PKIA, FABP5, CD200, TMBIM1, ABCA1,
TESC, HLA-DQA1, LBP, FMO1, HSD17B12, NHERF2, HSD3B1, PLPP3, GDPD3, CCDC80, SCD, CMBL, FABP5P3, GLRX, SUSD3, SLN, SLC38A1, ACADL, LY6D, SLC47A2, ACAA2, CSMD1, AMACR, ZNF292, BCKDHB,
ANXA4, CTSH, CXCL2, CD74, SERPING1, ANGPTL2, EPB41L1, TMLHE, NEDD4, LRG1, NKAIN4, OLFM1, HMGCS2, TSPAN4, NCEH1, KRT14, BCAT2, PLIN5, ASPRV1, SLC47A1, CNN3, HSD17B11, VCAM1, OSR2, LRRN1,
GADD45B, FCGR2A, SERPINA3, TSPAN15, FETUB, TMEM176A, TRA2B, TMEM45A, SLC26A11, KCNK3, SPINK4, HSD3B2, LOXL2, ADH1B, CCL8, HAO2, TNFAIP8, SPDEF, KLHL14, CD52, CMTM3, CEBPB, STAG2, MAN1A1, RARRES1,
COL4A1, TWSG1, SYN2, HLA-DQA2, IER3, UGT3A2, EFEMP1, SERPINF1, UGT3A1, LMO1, SDC1, CXCL1, H1-2, KLF15, DPYD, LY6E, IL1R1, BDH1, PTCHD3, YWHAG, GPT2, PTPRO, ADH1C, SERPINB1, ECHS1,
VAV2, HSPB8, SULT1E1, GNMT, PTGIS, THRSP, CXCL3, ABI3BP, ADH1A, ACO1, REST, PGBD5, PHYH, YIPF6, RGS2

Study: PMC3316541
